Organism: Homo sapiens
Source: Human Protein Atlas

Genes (7):
CYP19A1, SRD5A2, NR3C1, AR, HSD17B3, AMHR2, AMH

Gene class: Pseudohermaphroditism
